Gene set: cortical actin cytoskeleton (GO:0030864)
Species: Saccharomyces cerevisiae
Database: YeastEnrichr library GO Cellular Component 2018
Set type: genes annotated to a Gene Ontology cellular component

Genes (55):
- ARK1 (serine/threonine protein kinase ARK1)
- MYO5 (myosin 5)
- AIM7 (Aim7p)
- LAS17 (actin-binding protein LAS17)
- LSB1 (Lsb1p)
- ENT4 (Ent4p)
- RGD1 (GTPase-activating protein RGD1)
- END3 (End3p)
- SLA1 (cytoskeletal protein-binding protein SLA1)
- AIP1 (Aip1p)
- APP1 (phosphatidate phosphatase APP1)
- ACT1 (actin)
- FKS1 (1,3-beta-D-glucan synthase)
- LDB17 (Ldb17p)
- VPS1 (dynamin-like GTPase VPS1)
- CHC1 (clathrin heavy chain)
- CAP2 (F-actin-capping protein subunit beta)
- COF1 (cofilin)
- CAP1 (Cap1p)
- SRV2 (adenylate cyclase-binding protein)
- YSC84 (Ysc84p)
- PIN3 (Pin3p)
- CRN1 (coronin)
- BSP1 (Bsp1p)
- SLA2 (Sla2p)
- TWF1 (twinfilin TWF1)
- ABP1 (Abp1p)
- RVS161 (amphiphysin-like protein RVS161)
- LSB3 (Lsb3p)
- INP53 (phosphatidylinositol-3-/phosphoinositide 5-phosphatase INP53)
- BBC1 (Bbc1p)
- SCP1 (Scp1p)
- INP51 (phosphoinositide 5-phosphatase INP51)
- MYO3 (myosin 3)
- VRP1 (Vrp1p)
- ARP3 (actin-related protein 3)
- AIM3 (Aim3p)
- AIM21 (Aim21p)
- YAP1802 (Yap1802p)
- PAN1 (actin cytoskeleton-regulatory complex protein PAN1)
- EDE1 (Ede1p)
- SAC6 (fimbrin)
- YPP1 (Ypp1p)
- ENT3 (Ent3p)
- BZZ1 (Bzz1p)
- SWF1 (palmitoyltransferase SWF1)
- PRK1 (serine/threonine protein kinase PRK1)
- SCD5 (Scd5p)
- INP52 (phosphatidylinositol-3-/phosphoinositide 5-phosphatase INP52)
- RVS167 (amphiphysin)
- LSB5 (Lsb5p)
- ABP140 (tRNA(Thr) (cytosine(32)-N(3))-methyltransferase)
- GTS1 (Gts1p)
- TDA2 (Tda2p)
- YAP1801 (Yap1801p)
